AC021593.1
Homo sapiens, miEAA, NPInter precursor

microRNAs (8):
- hsa-mir-148a
- hsa-mir-148b
- hsa-mir-196a-2
- hsa-mir-222
- hsa-mir-30c-1
- hsa-mir-320a
- hsa-mir-411
- hsa-mir-451a
